# NFYA (nuclear transcription factor Y subunit alpha) (part 8 of 9)

Organism: Homo sapiens
Source: GTRD 20.06
Method: at least one ChIP-seq meta-cluster of the factor in the promoter, -1000 to +100 bp from the transcription start site

Bound genes, continued:
EDRF1, RGMA, BBS5, ZC3H8, SPDYA, ENSG00000278977, IFIH1, PTPRC, RHOBTB2, ENSG00000213018, MIR6131, FRG1, ENSG00000211829, SEC14L5, NEPRO-AS1, SLC25A10, FOXN3P1, DNASE1L2, H2AC9P, LIN9, RNU7-105P, WEE2-AS1, MRPS30, SCAMP1-AS1, EPC2,
LMNTD2-AS1, ZSCAN22, ENKUR, AL135910.1, ITGB5, SYT7, SNORA80B, PARD3B, COL25A1, KRT15, BRAFP1, ENSG00000238150, CEACAMP1, MDM2, ANKRD13A, ICE1, CYP4F3, MIR6090, VSTM2B, TBC1D1, ENSG00000273270, SEC14L1, LINC01779, ENSG00000270811, ENSG00000236015,
ESR1, AC004156.1, KNG1, GMDS, ZNF573, ENSG00000258253, HECTD3, NEURL1, CTDSPL, SNX10, INKA1, SP3, AMIGO3, GOLGA4-AS1, MT-ND4L, ARL16, ENSG00000260882, DBN1, PLPP4, AP001269.4, LGMN, ARHGAP9, ORMDL1, DDX54, ENTPD5,
ENSG00000283430, CDH6, CNIH1, GDF11, SEMA4D, ENSG00000279236, ENSG00000273062, TBATA, SUMO4, AFG1L, TEFM, ABRACL, LOC124902727, CEACAM7, ENSG00000232230, TOB2, ENSG00000267228, BX323046.1, ENSG00000272916, TRRAP, AC005586.2, NTN5, CLIP2, MGAT4B, AL513211.1,
CNKSR3, GCATP1, TAB3, LINGO3, AC027644.3, TEX29, ZNF717, AC009779.5, ENSG00000229511, SCRIB, DFFB, TUG1, PCSK1N, COL19A1, ATP5PO, LOC124903931, SEPTIN1, C5AR1, AL355482.1, GDA, USP49, TBC1D15, NEURL3, ATP11A-AS1, DYNLL2-DT,
ABI3, CIAO1, DEPDC1, GACAT1, ZNF414, DLGAP4-AS1, ENSG00000238018, NBR1, L3MBTL3, FAM227A, AC104472.1, ENSG00000279491, LINC02613, MOGS, MGST2, STC2, GTF3C6, CHST11, AC008750.5, ENSG00000257389, ENSG00000267245, MRPL17, RPL8P4, AC108462.1, KCTD3,
CATSPER4, BMPER, TMEM150A, CA10, MBD3, DISC1, RAPGEF3, TOMM20P2, RGS16, ENSG00000249741, ENSG00000264070, ENSG00000213594, IFT43, AMPD2, SRSF12, MASTL, AC091133.3, ENSG00000224547, POMP, GGCTP1, AC008761.1, ENSG00000255992, JAG2, ENSG00000261582, AC108134.2,
ZFP42, ENSG00000282996, TRIB2, ERBB4, AL109763.1, FASTKD3, ARHGEF17-AS1, KLHL42, CENPK, AL008718.2, GTPBP1, ENSG00000282840, AC092118.2, ENSG00000279599, RPL26, NKAIN2, EI24, CSTF3, F8, BIRC7, ENSG00000279631, FLVCR1-DT, SALL3, ENSG00000231184, GSE1,
RNF2, NPPA-AS1, ENSG00000270849, TMEM45A, ENSG00000249771, RAPH1, NTRK1, AKT2, HIBCH, ZDHHC16, AP002856.3, ENSG00000227992, CYP20A1, PPP1R10, AC100778.1, ENSG00000228532, TAF2, TPD52L1, MLKL, ENSG00000225259, RFESD, SMAD3, AASDH, KCNN2, SOAT1,
GPR25, HMG20A, BHLHE40, DORIP1, AC112220.2, AJ239328.1, ARHGEF6, TDRP, TMT1A, ARPC4, CCND2, SNORD116-8, RMND5A, FAR2, PPP1R42, ECE1, GPSM1, ENSG00000213946, ENSG00000279811, LHFPL5, VENTXP1, HLTF-AS1, TBC1D2, ENSG00000275395, AC008760.2,
ZNF37A, SHF, SNTB1, ENSG00000212127, COMMD3-BMI1, BSPRY, ATG7, BISPR, POLR3G, LINC02633, ENSG00000270419, LINC01399, CXXC1, IPCEF1, SMC6, FNTB, ENSG00000280671, ADAP2, TAC1, WAPL-DT, ADRB1, LAPTM4A, SLC38A6, TEX12, NDUFS2,
CSTF2T, TMEM123-DT, BEAN1, ENSG00000227973, UGP2, ENSG00000226427, ENSG00000232044, OR10R1P, HSPE1P22, CHKA, LINC02245, PLEKHG4, GADD45G, LOC100422497, TLNRD1, AC005096.1, NPPB, AC069185.1, NDUFA11, AL360268.1, PGLS-DT, RF02164, ZFP64, LINC02851, H3P11,
LOC101928894, MINDY2-DT, TFAP2E-AS1, OGFOD2, MIR4512, LOC105372295, RPS27L, ENSG00000261884, SEMA6A, ENSG00000268400, SLEAR, DCAF6, OTULIN, ENSG00000103472, DSTYK, LIN54, GOSR1, FIBCD1, NOA1, HOXD8, COP1, SAP25, SETD9, TSNAX-DT, TRABD-AS1,
MIR5191, COLEC11, ZFP28, NXPH2, ENSG00000253631, MAPK11, DPH7, TSHZ1, MUL1, RNASEH2A, RPL29, PI16, ZMYND15, DPYSL2, ENSG00000278330, SNRNP48, CLPX, CSMD2, ENSG00000259585, USP30, TIMM23B, SMG8, ENSG00000266844, GDAP1, LINC01252,
FLNB, ENSG00000279785, ANKRD30BL, POLR2E, ENSG00000277577, SMIM13, HIPK1-AS1, AC134312.6, H3-4, NBPF19, ENSG00000214369, THAP12, UCK1, GNPTAB, ENSG00000276089, PARP6, ZNF565, CLASRP, CIMAP2, TDRD7, MPDZ, EP400P1, FEM1AP3, ENSG00000260007, ABR,
AC018761.2, ENSG00000205361, LOC124900333, AC013565.3, AC084024.3, LINC01144, ENSG00000254855, ENSG00000259370, LOC390251, RN7SL1, ENSG00000283023, ENSG00000244879, FAM24B, MDFI, RAB1B, TTC27, RASL12, MIR7702, CHD8, TRIM59-IFT80, ENSG00000226822, LINC01381, ITGA3, RDH10, MIR6737,
AC087500.2, LAMTOR3, ST6GALNAC3, RPL13AP19, MAP3K2, AC011491.3, ZNF558, RAET1G, CAP2, ANO10, HIVEP1, MROH6, RAMP3, SCN11A, LDLRAD4, ENSG00000231441, PTPRN, CEP131, HYLS1, ADGRG7, RN7SL521P, ENSG00000264943, OR51F3P, ZC3HC1, LINC00881,
ABT1, CSNK1A1P1, GSTP1, DDX43, ENSG00000234384, ZCRB1, ID2, OPN3, OR10AE3P, MAP3K5, LRRC1, ZC3H14, SIMC1, PRICKLE1, FHL3, PSMA1, VSIG10, C19orf53, AC007540.1, TRIR, VAX1, CCAR2, AL139807.1, ATXN1, ANKRD16,
ADAM19, KCNB1, NT5C3B, AC008764.6, NAIP, MTND1P20, CTSD, SYCP3, ADAMTS19, RNU6-1053P, DNAJC5, HDAC9, TAF7, ALG2, PDS5A, RPL10AP7, ENSG00000278446, ENSG00000200488, ENSG00000234636, CCDC93, SFT2D1, CLDND1, CHURC1-FNTB, SEMA3D, CD37,
LOC124900188, ENSG00000264668, GOLGA4, LINC00336, SYCE1, LIF, GPR137B, LOC124902769, ENSG00000232022, ENSG00000236146, PATL2, AC012508.1, ENSG00000257830, TRBJ2-4, OVOL1, ARAP1, IGHJ1, SSBP3P5, MINAR1, COPG1, PTHLH, APLP1, KDM7A-DT, ENSG00000233733, SRCAP-AS1,
ENSG00000213888, AC104135.1, ZC3H7A, CBFA2T2, SCUBE1, RAB14, VWA5B2, UBTD1, RBM3, PTGS2, CHRNB4, ZNF236, NOP58, KRT42P, CDCA5, NDUFB8, SWT1, ZDHHC1, POU3F2, ENSG00000277602, AHDC1, NUSAP1, CLSPN, REV3L, COQ7,
ITGA9-AS1, TSC22D3, RNU5E-6P, RNF167, TMEM186, ENSG00000227398, AL352979.2, LINC02130, DLL3, TMPO-AS1, GATD3, ZNF470-DT, PHAF1, SPAG9, ZNF541, PSMB1, ENSG00000226212, SLCO4A1-AS1, MIR6076, RNA5SP300, TRAM2-AS1, Y_RNA, GRIN3B, NCLN, MT2A,
ENSG00000259953, ENSG00000249738, CSAD, ENSG00000224418, ACBD7, PLPP5, AL031600.3, AC040934.1, CWF19L1, RGS7, HSD17B7, LIPT1, KCTD12, ATP2C2, POPDC1, CDC42EP1, PRPF38B, PPIL1, AC008395.1, RNA5SP180, GOLM1, AC126773.6, POU6F2, ZNF280A, CALM3,
BARHL1, PARLP1, GSTM1, ENSG00000258605, AC008914.1, AC079766.1, LINC02541, MOCS2, AC015853.2, RASD1, CSRP2, YIF1A, HAUS8, ENSG00000280331, ENSG00000158747, ANAPC13, RUNDC3B, HAVCR2, TSPAN5, ENSG00000274259, RNF40, RAP2A, ZNF684, AC016396.2, NCAPD2,
UMPS, TUFM, NCOA7, GKAP1, AC020743.2, ENSG00000257520, ZNF337, PACRG, ENSG00000225840, NR1D2, ENSG00000228288, GCC2, TNNT2, ATP5MG, OR10S1, RPL31, FDXACB1, CTXN1, DNAJB11, VASH1, GOLPH3, LOC101927657, ENSG00000279069, GFPT2, RNU7-143P,
MRRF, COL5A1, LINC01348, SLC36A1, ITGB8-AS1, CPT1A, ENSG00000274977, NAA15, SCAND3, VPS37B, KIF20A, ZNF672, NME1, FRMPD4, ATF6B, VEGFB, RRP7A, PPM1B, CTSA, ENSG00000267764, GATM, TIMM44, CR1, KCNJ10, ENSG00000258476,
EHD2, FBXO31, POLR2J4, ENSG00000230866, SCCPDH, RTCA, ENSG00000261239, PLEK2, AP000350.5, WNK3, NALF1, ENSG00000274884, AL022323.5, DECR2, GPATCH8, CDH1, GMFG, CHCHD3, RN7SL838P, ATXN2, GNPTG, SQSTM1, ENSG00000279166, AC034102.8, SCGB1A1,
LSM10, TFAP2C, MAN2A2, CHD5, AL161756.1, WRN, LDB3, PSMC2, BIRC5, NPY, ACYP2, HNRNPUL1, EAF1, BTBD9, ITSN1, PER2, ARRDC1-AS1, ENSG00000233825, ZNF91, ENSG00000278200, DNMBP, AC002563.1, PPP1R16B, AP2A1, TBCD,
ENSG00000154874, PMPCB, TNFRSF21, IL17D, HMCES, MAP7, ENSG00000269961, CFB, KATNAL1, ZRANB2, CYP4F22, GNAL, ENSG00000279572, TYW3, TMEM52B, FANCD2OS, ENSG00000260057, PRO1804, FGF9, JAK3, SERP1, KLHDC7B, XNDC1N, ATF3, LOC105377155,
INPP5F, ENSG00000272162, ZSCAN10, KRT18P39, PRDX5, HTR1B, ZNF121, RPS15AP6, ENSG00000230658, YPEL3, ACKR5, RCBTB1, ARHGAP5, ENOPH1, SEC61G-DT, NMNAT3, FAM194C, LYRM1, ISM1, ENSG00000219669, CLDN11, ENSG00000223396, ZNF280B, MN1, ENSG00000261548,
MLNR, TMEM52, ZNF644, HELT, S100A11, FUCA1, RASSF1, LOC107985532, UBE2Q2P1, BICC1, GDPD5, LOC124904642, ABCF1, SNAP23, GRAMD1C, SLC25A43, MYH13, STIMATE, LRBA, ACOXL, CYP27C1, ENSG00000267800, AC005614.1, AC073046.1, PRRT3-AS1,
LOC124904640, NMNAT1, PDP2, FIGNL2, RPL34P22, CCNO-DT, IMMT, THYN1, AC114321.1, MAPK15, KRTAP10-2, ANKS1A, TYRO3, ATP8B3, ENSG00000272677, GLIPR1L2, MMRN2, ENSG00000197536, LOC127814295, ECEL1P2, TCEA1, PTPRS, CCDC162P, SLC25A6, ZNF593,
ZFAND2A-DT, TERB1, ENSG00000266904, CA5B, GABRG3, AL513122.2, ZNF320, B3GNT6, REM1, USP34-DT, COPS4, MIR4437, RHOH, ATP7A, AC087752.4, PPL, SLC6A20, TDRD12, ENSG00000268869, ATP11A, CCM2, MYO15A, TRIM52, INKA2, TMEM120A,
LOC101928188, SNAP25-AS1, SBF2, OR2V2, PSMB4, SCGN, AP001189.4, AC068724.1, ENSG00000270024, ENSG00000272164, ENSG00000249846, ENSG00000235910, MYL6, ARHGAP36, ENSG00000226641, VAV3, ENSG00000213763, FAM216A, RPSAP16, ZNF273, ENSG00000216657, APBB3, ENSG00000267334, LOH12CR2, DBIL5P,
LOC107985688, DPY30, NCOA6, RNU5D-1, GFPT1, C1QBP, ENSG00000214975, ENSG00000224110, HERPUD1, AC006026.3, MIR4999, MAP4, AC096920.1, IGHD2-2, AC009495.3, C8orf48, GAL, GPHN, HDAC6, AC091564.2, FBXL13, MAPK1, AANAT, TUT4, TNFRSF1A,
RAB13, MAP3K14, ENSG00000236504, ARHGAP33, TBCCD1, SESN3, AC089984.1, ENSG00000258256, CFAP263, MYO6, MAPRE1, AC007193.1, DUSP5, CEP43, RHOF, ENSG00000223559, TAF5L, GMNC, LRFN1, LY6E, RNU6-643P, GNG3, ZC3H3, YME1L1, SDHB,
PIGW, MTFP1, RNA5SP470, HDHD2, MACC1, COMMD3, ADNP-AS1, LINC01947, SBNO1-AS1, GCGR, ENSG00000272772, HPX, MIR5695, OXA1L, MEAF6, IMPACT, HS3ST2, ENSG00000224864, SGPP1, ICAM3, GCSAML, TRBV24-1, ENSG00000275130, ENSG00000230731, NIPBL,
ARFRP1, LINC01815, DLX6, ENSG00000231684, LANCL1, HNRNPA1, BFAR, AC005696.1, KIF25, DGAT1, PDXDC2P, ENSG00000264538, ANKH, AC015912.3, BAALC, CCT4, NUP210, CLVS1, AC016027.1, ENSG00000254244, ENSG00000234402, HERPUD2-AS1, ENSG00000279430, BRSK1, JADE2,
DGKE, UBQLN1, VTN, FAM120AOS, LIMK2, MTF2, TFCP2L1, HARS1, TIMM9, SEPTIN7P8, ALOX5, TUBAP2, CROCC, PLGRKT, B2M, COSMOC, TRAFD1, CALB2, RHNO1, RN7SL774P, HIPK1, LINC00896, TRABD2B, TUT1, AP5S1,
EHBP1, ENSG00000279264, TFAM, OSBPL8, SEMA3G, ENSG00000229989, ENSG00000229647, CHKB-CPT1B, ZWINT, TRBV8-1, NIP7, ENSG00000279368, ATXN7L3B, RAMP2-AS1, ENSG00000272104, RPL10A, AP001178.1, TMEM35B, ENSG00000267750, ENSG00000234811, ENSG00000213731, RAD54L, ENSG00000232202, ASB1, BAG6,
IGFLR1, DLGAP4, SLC35D1, SCARNA13, RUSF1, MIR212, HM13-IT1, RPS3AP49, ENSG00000275613, HYOU1, CACNA1D, RAB11FIP5, RNU2-17P, CYB5R4, CDYL2, NUDT5, MTRF1L, CGAS, HHAT, PRSS41, NUDT14, MYOM3, RUSF1-DT, TGFB2, MYNN,
ENSG00000256450, NNT, ENSG00000236080, CASR, ARNT2-DT, AC051649.1, ZNF512B, ADNP2, COMMD10, GON7, DHRS1, TEDC2, SRPRB, ENSG00000278572, STAP2, PRRC2A, EVA1A, AKAP1, INTS2, MRPS22, POLDIP3, DLEC1, GMPPA, ZBTB39, AL133304.1,
LRRC72, DOK7, PLXNC1, SHOX2, AL590666.3, TOP3A, PDZK1IP1, TMT1B, TEAD3, AASS, TRPM6, ENSG00000260173, ENSG00000273269, SOX1-OT, WDR97, GRK1, PTH2, CTNNB1, TMEM237, AC026202.2, ENSG00000233264, ADHFE1, OGG1, ATP5F1E, AC079801.1,
BFSP1, MIR7-3, ENSG00000260778, SEPTIN7P6, LRRC49, LATS1, LRRC52-AS1, FAM78B, AC016876.3, AC009468.2, IGF1R, STXBP1, TUNAR, PAX6, ENSG00000255864, HEXA-AS1, FOXM1, SLC35A3, CCDC169, MZT2B, ENSG00000226074, ENSG00000239809, SPEN, H3C8, DENND10,
PNMA2, ENSG00000280248, MSI2, PON3, FKBP5, BMPR1A, DTWD1, CDKN2A, CTTNBP2, STMN2, ENSG00000250114, AC026803.2, MVK, CHRAC1, KISS1, WFDC2, ENSG00000259053, PSMA5, VPS52, UFSP2, AC092868.2, REXO2, LINC01703, TNS4, BROX,
TICRR, AL020996.1, ENSG00000242262, RPL21, TBC1D21, ZNF529, TMEM200C, UHRF2, ADAP1, ENSG00000280247, POR, SEC61G, ARL6, MYADML, P4HTM, FAM227B, ENSG00000236686, OSR1, ALDH18A1, MIR4513, TUBB, TAPT1, LOC105370802, KILH, ENSG00000232265,
FBXW5, PTK2, KIF6, PCDH12, TTC1, TCP10L, RNF181, RANBP1, FABP5, CPXM1, FBXO8, ENSG00000237670, CENPS-CORT, RPL8, CPEB2, ASB2, ARL8BP1, EBF3, MRPS35, SLC25A30, MIR4508, SCARA3, ENSG00000278499, ENSG00000226036, PLD6,
SLC30A6-DT, ATP6V0D1-DT, TSLP, MADD, CZIB, ENSG00000283580, SEMA5A, PCDH15, ITGA5, AKAP3, ENSG00000225386, SENP1, LBX2, SSC4D, GABARAPL2, BTBD3, SLC16A7, FTCD, MRPL11, RRP15, MSMO1, RNU6-653P, TMEM25, RIC8B, ESYT1,
FAM174C, HACD1, CDCP1, DDX11L10, ENSG00000231084, CDK6-AS1, ENSG00000270332, RASGEF1A, AP000692.2, NR1H3, TSEN54, SEMA7A, MIR770, SHROOM1, ISG20, ADRM1, BLCAP, E2F3, KMT5C, ENSG00000255292, ENSG00000282988, LOC124904695, TFPI2, NKPD1, FLJ30679,
TTC39C-AS1, STAG3L4, KIF22, RNU4ATAC5P, LINC01460, ZNF41, SLC7A1, CBLL1-AS1, PI4KA, ZFAND5, COPZ2, FRMD3, ENSG00000164053, SLC29A4, NUS1, SNRNP35, ENSG00000274874, FZD6, CRMP1, RNU7-160P, TOGARAM2, KREMEN2, ENSG00000266891, AL121985.1, GLS,
ING3, RPL13, ENSG00000224647, TDRD15, ENSG00000280186, ZIM2, POLDIP2, ENSG00000237931, ENSG00000174403, OR10AG1, LOC124902280, AC005609.2, PENK, TSLIG3B, ENSG00000280494, TRAPPC6A, TRBJ2-6, ENSG00000251204, ENSG00000231980, NAT16, CDR2-DT, MOB3C, CCDC140, ENSG00000269859, ITPKC,
RABL2B, GVINP1, ENSG00000249014, PSME3, CYP1A1, ZNF382, PIR, AC007834.1, MINDY2, MIR6804, SPECC1L, AP000892.1, TM4SF1, TPO, UQCR11, SERPINI1, AIP, LYSMD1, ENSG00000235534, ASNSD1, PLA2R1, GET1, CKAP5, LINC02709, AC104758.2,
ENSG00000228530, SOX10, ENSG00000270344, KAT8, AP3S1, ABCC9, FZD7, VGLL4, ENSG00000283515, AC023509.3, TAAR6, CREB1, MAP4K1, LINC01143, GRIN2C, BHMT, LMF1-AS1, ZNF843, DPYD, ENSG00000268266, INPP5E, ENSG00000278971, TBPL1, NFRKB, KLK10,
CA9, ENSG00000278050, ATG101, B4GALT1, BASP1, GFI1, ANKRA2, GSTCD, ENSG00000279827, ENSG00000276991, MIR6815, PARN, DUT, TRIM68, FIGNL2-DT, PSMB7, CIMAP1D, MIF, AL356310.1, STAG2, ENSG00000254554, ENSG00000225099, AC138028.3, UQCRC2, LHFPL4,
INHA, SLC25A36, ENSG00000272525, MRM2, ENSG00000123009, ENSG00000224579, DNAJC19, RPL7L1, LRP1B, TP53, SIPA1L2, F11-AS1, DGCR5-1, LRPPRC, RN7SKP252, MIR548D2, AC010487.3, ENSG00000205794, EBP, BEND3, S100B, SHC1, PPAN-P2RY11, RBM5, DUSP7,
CKS1B, RNASE11, CHST12, ARSJ, PEX10, RPL13A, DAAM1, LOC101926907, LOC124903398, SLC28A2-AS1, AL353732.1, AC120498.2, CDK17, ZNF189, FAH, GPR199P, OR2F2, ENSG00000228340, PPARD, PRDM1, GMNN, FNBP1L, TARBP2, HOXA-AS3, RAB9B,
SLC1A4, MIR5093, MT1M, CYTH1, SNX32, KRT6A, NECAP1, IPO7, HSPB2-C11orf52, FAM161B, ENSG00000230154, ENSG00000250250, MIR2113HG, DNAJC30, SKP1, PDE6D, GPALPP1, TBX15, BRMS1L, PLSCR3, SEC23A, IKBKG, SLC7A10, UFD1, UCP1,
ENSG00000228055, RPL6P31, RPL15, ENSG00000248539, ARSD, NBN, ENSG00000255517, MIR921, ANKRD30A, MAMDC4, PHF19, SMNDC1, HES2, SNTG2, AC009133.4, INSC, ENSG00000233098, ITGB4, PASD1, DENND4A, RBM46-AS1, IQANK1, LOXL3, SSNA1, SLFN5,
MAPDA, DKK3, FAAH, ZNF528-AS1, UBE2O, ALDH3B1, GTF2F1, VAX2, ENSG00000282870, LMTK3, SORCS3, ENSG00000226314, MFN1, CASZ1, KCNQ1, ZNF703, ZNF780A, KDM2B, ENSG00000260475, DHRS4L1, SYNPR, MPP7, TXNRD1, ENSG00000258754, AC026471.5,
IGSF3, AC092431.1, EDARADD, INTS6L-AS1, PTPRD-AS1, AC107294.3, ENSG00000261299, ENSG00000259060, ZNF337-AS1, PSD2, DCUN1D1, AC009102.2, MAPKAPK5, CDCA4, ENSG00000241411, AP001107.6, ENSG00000255568, ENSG00000213513, PLXNA4, RNU6-792P, ENSG00000231261, ITLN1, PHF21A, ZFP90, RAB23,
LOC100421173, MSH6, TRIM39, HNRNPH3, RCCD1, AMPH, ENSG00000280196, ENSG00000229334, ZNF446, SEC14L4, SCT, PDK2, NFIB-AS1, NDUFS1, USP39, SLC66A3, TSNAX-DISC1, ENSG00000180015, FAM156A, FAABTP, PHF12, MIR6750, GHR, TMEM231, RRN3P1,
THSD7B, ENSG00000230665, AGPS-DT, ARL2-SNX15, MIR6829, SLC38A11, F5, ZNF799, DUSP2, ENSG00000271888, DDX43P3, FRG1-DT, AL627171.1, RHBDL3, TUSC2, H3-3A, CIB2, PITX1-AS1, CHST2, CD70, RGS5, HOOK2, AC114730.1, MAD2L1BP, JAKMIP2,
LTV1, ADAMTS5, SLC6A6, PHIP, MIR33B, IL17B, INSYN1, BRINP3, NDUFV3, C21orf91, CAMSAP1, ENSG00000235554, HMOX2, HBEGF, ZNF517, UCN3, USP25, TM2D3, XK, ZNF555, ENSG00000272888, AC009133.3, RBIS, AC016737.2, WWTR1-AS1,
AC084018.1, RASL11B, ENSG00000188850, ENSG00000260803, NDUFA9, TMEM30A-DT, JARID2-AS1, OR4A17P, MINK1, EFCAB6-DT, ENSG00000234043, ARAP1-AS2, ZNFX1, KBTBD13, ZNF692, APTR, LOC105376805, LRRC7, FBXL4, ENSG00000250508, SNRPG, RAMP2, DGAT2-DT, NUDCD3, MIR4487,
LIN28B, AL592402.1, PTPRT, AC004706.1, LIN37, NT5C, AKR1A1, PRKAA1, ZNF749, TDRD10, ENSG00000223935, RNU6-424P, ENSG00000120341, TTC38, FOXRED1, VIM-AS1, ENTPD3, SIAE, PLK2, RPL37P14, CCDC13-AS2, LOC105377730, ENSG00000224806, GTF3C5, OPHN1,
ADAM18, ENSG00000235422, ENSG00000279035, MIR1282, P2RX7, NRN1L, ENSG00000272896, MIR4421, ASH2L, ENSG00000224277, AL162258.2, TBPL2, CTDP1, ENSG00000277941, AURKA, ENSG00000246334, ADORA2A, AL450306.1, TRIM35, FARSA, ERAS, IGLVV-66, DHCR7-DT, ENSG00000279021, STPG4,
KIRREL2, BHLHE22-AS1, ENSG00000279172, ENSG00000279879, COL4A2, ACTR10, LINC01391, POC5, PLEKHH1, ENSG00000231292, AC105180.1, MYO7B, PDCD11, TIMM17A, RP2, IGSF9, ENSG00000269471, THAP12P8, CEP104, ABHD11, PIGU, MIR7845, TENT5B, LINC02139, ENSG00000269476,
MYCBP, ENSG00000167807, RIT2, ELOC, TMEM86A, ATP6V1H, LRRC8B, TTC21B, AC008738.1, TP53INP1, PDGFRA, AC136475.7, CLEC3B, MOBP, AC023347.1, GYG2P1, ENSG00000229862, EFHD2, BCAN, POLR2J2-UPK3BL1, CXorf49C, AC005856.1, RRBP1, AKIRIN1, ICAM2,
OSTCP1, IFITM1, AC026740.1, RPL37, IGLV1-47, BEND6, TPTE2P7, APMAP, THAP7, CABP4, SCML4, ENSG00000270788, AC108693.2, ENSG00000203709, ZG16B, TRAF3IP2, SEPSECS, ENSG00000280987, ZFY, CST8, ZNF214, CFAP96, LGALS9, RPS23P8, ART5,
LOC105372990, ENSG00000280571, AP006287.2, RUNX1T1, NSG2, ADI1, CTNNAL1, TFAP2A, VPS72, SLC35F3, AL355773.1, HIRIP3, NFKBIZ, CNOT9, LRRCC1, ATP5F1D, NFKBID, OSBPL9, LOC105373346, HSD17B1, METTL22, AC084864.1, MAD2L1, ZMYND12, ENSG00000227163,
BOLA3-DT, EXOSC7, VCAN-AS1, LINC00910, ENSG00000250417, ENSG00000226355, ENSG00000241146, ENSG00000257935, SHD, ENSG00000260742, RN7SL375P, FAM20A, RXRA, GGH, ENSG00000279693, HCCS-DT, NAB1P1, RHOU, PPP6R2, ENSG00000279686, DOK5, AC018553.1, AL662844.3, MORF4L1, FAM221B,
MSC-AS1, AL138885.2, ISOC1, SSX9P, HFM1, AC068580.1, PCDHGB6, DUSP14, NARF-AS2, ENSG00000205433, ENSG00000234174, RTF2, ENSG00000261420, INHBE, KRTAP5-AS1, LOC101927708, LOC124900637, PPM1M, PDPR2P, ENSG00000223797, COPB1, MIR941-3, ZNF566, BTNL9, ANKRD12,
CSHL1, ENSG00000268660, SLC9A4, DOP1A, SLC2A1, ZNF614, ENSG00000279431, TTC28, RNF144A, ZBED3-AS1, ELAC2, NUDT17, ZNF575, ATP6V1F, RAB5A, SLC30A6P1, WASF1, RPS3AP47, ZMIZ1-AS1, INAVA, ENSG00000272556, MPHOSPH10P1, MYL12A, DCAF16, RCC2,
DNAJC9, ENSG00000249565, AC091588.1, HYI-AS1, ZDHHC24, MIR200CHG, DNHD1, PPIP5K2, AC074032.1, ENSG00000251137, ENSG00000218350, PRR11, HAGHL, ALKBH7, CYGB, SERINC3, ENSG00000178082, ATP6V0D2, GAD2, RN7SL45P, FLT1P1, LOC124909376, NECTIN1, DACT3-AS1, EFCAB13,
LINC02863, ARHGEF2-AS1, ENSG00000235497, MAPK13, ENSG00000229666, ARMC1, EFHC1, TENT5C-DT, ENSG00000235035, FAM169A, AC090115.1, TAOK2, RND3, ZNF721, MCUB, PPARA, MAPKAPK2, CERS4, MEF2A, RPS23, ENSG00000224086, FZR1, EIF2S1, EYA2, LOC100129276,
DMC1, ERVK3-1, PPP1R2, ATXN2-AS, ENSG00000251445, S100A14, ENSG00000260944, LOC101060119, ENSG00000258539, DGKA, VENTX, USF3, ENSG00000273137, ATP2B2, CRYBG2, ENSG00000271361, RNU6-89P, PSME2, CD93, PPP1R1C, BLMH, DENND2D, MIOS, JPH3, XKR9,
EXOSC10, ZNF345, RN7SL498P, ENSG00000225122, HSPA1B, SLC30A5, ZNF839, FGF5, STK4, ZBTB16, ASTE1, ENSG00000251298, RNU6-826P, LOC124905170, COG6, RN7SKP30, TMTC2, AC109462.2, CCN2, GRHL3, TMEM161A, MAP4K4, ENSG00000250494, PLXNA1, TOB1-AS1,
PRKAR1A, PNPT1, PARP9, IFITM5, CDC42BPA, ENSG00000277162, ZNF443, UQCR10, GRAMD2A, SIGLEC15, AL136221.1, PRSS57, PGAP3, ENSG00000256591, ENSG00000230322, ENSG00000277288, ENSG00000254271, MIR4519, OSCAR, UBE2G1, COX5BP2, AC005972.3, CCL3L3, CDH19, MIR1244-2,
SUV39H2, WASHC3, ENSG00000262670, BDP1, DIS3L, PXMP2, WNK1, ZNF875, CRTAM, ENSG00000228616, AP003174.1, CIRSR, EXTL3-AS1, ENSG00000184012, HOOK3, AC009309.1, AC009630.2, ENSG00000223847, MYH7B, KNTC1, GAREM1, UCKL1-AS1, CDC25C, FHL2, SERPINE1,
NDUFB6, RRAGB, LINC01550, ATP4A, CEBPZOS, CR1L, ANGEL2, AC063919.1, MARVELD2, PPIF, ENSG00000260874, ENSG00000256206, PLD4, ENSG00000234367, WASHC2A, ENSG00000139323, ENSG00000257126, AC090844.2, PNMA1, LINC00877, AC005180.1, RAD51D, SHOC1, NELFCD, CALN1,
SIAH2, TBC1D13, LAD1, CLCNKB, AXL, AC010632.1, GRID2IP, LINC02263, ENSG00000280221, AL078590.1, RNF207, CEACAM19, LINC00664, MAL2, ZNF296, ENSG00000229754, TTC22, NBEAL1, BCAS3, BTF3, RBM19, SHARPIN, HSPA12B, AC005387.2, ENSG00000269145,
ATAD3B, XPA, POLE3, HSD17B7P2, GPN3, FOCAD, PSMA7, AC005785.1, AL031186.1, SOD2, PLCH2, FNBP1, IFT56, HNF1A-AS1, ENSG00000255138, LINC01819, TPTE2-AS1, AC115618.1, MSANTD3, LOC400026, C1orf21-DT, COX17, PMPCA, ENSG00000237964, ENSG00000186047,
ENSG00000264148, SUPV3L1, KDM3B, SLC25A37, SYNDIG1L, NDRG2, AC083880.1, GPAM, OPRM1, ENSG00000254348, ENSG00000234685, HTR6, POLG-DT, OSBPL11, UBN1, AL135960.1, DLX1, PCAT7, KANK1, CHORDC1, TMPRSS5, LRRC25, SVIL, TDRD1, DOHH,
PDE4C, RASA1, ENSG00000256209, DELE1, ANKHD1-DT, PAK6-AS1, ATP6V0A4, CLDND2, SULF2, DYNC1LI2, PTAR1, ENSG00000274832, TMED9, GPR155, ENSG00000259353, PIGT, PDCL2, PPIL2, TEX261, ENSG00000251569, ENSG00000258529, PPIAP64, OSTF1, UAP1, FUT4,
IQGAP3, LOC100288001, RUVBL1, ENSG00000228265, FOXA3, ENSG00000227543, PLOD1, ENSG00000237298, ENSG00000267147, AC020663.3, CADPS, TIPIN, HIF3A, RPL7P17, IL6R, AC106820.4, RITA1, ANAPC2, GLI2, CACNG5, RNASE2, AL139420.2, RBP5, GINS2, LINC00261,
RNY1, ENTPD3-AS1, HABP4, XKR7, CASS4, WARS1, ENSG00000232599, LFNG, AC011363.1, EXPH5, ENSG00000253798, CLEC2L, AC137630.4, KLHL2, FBXW7, EEF1B2, AC068025.1, ENSG00000239392, ANKRD20A11P, AC002091.1, LINC01501, PLAG1, FMO5, HSF2, LYL1,
ALKBH4, SDAD1, AQP3, SLC32A1, BRD3OS, RPL32P3, NLE1, RO60, LINC01336, NME1P1, PREX2, AP001893.3, ENSG00000234087, PRH1-PRR4, YLPM1, DAPK3, ZDHHC12, RNU11, HOOK1, PVT1, HSPB1, ENSG00000234775, ENSG00000227376, LINC02466, KDM8,
TMEM242, TAS1R1, PRDM2, DSC2, C5orf58, SNHG26, AC007603.1, BTD, MYO1E, ASTN1, ENSG00000233396, ZNF624, ENSG00000270754, AL136304.1, AC116456.1, KF456478.1, IQGAP2, MMP14, LPCAT3, HEMK2, MTRR, PPP1R12B, MORN4, RN7SL850P, BRPF3,
MAX, HSH2D, ENSG00000228201, ENSG00000267699, ENSG00000247872, WDR35-DT, FKBP14, ZRANB2-DT, PDK3, ENSG00000259910, CSNK1E, PARP16, ABCC12, ENSG00000237661, FAM117B, ENHO, ENSG00000231822, SPATA18, SIGIRR, DESI1, GTF2IRD1, FAM13B, IMPG1, AP001062.2, LTF,
INTS10, ENSG00000263551, ANKRD50, ENSG00000255193, DNAJA3, ENSG00000260812, MDH1B, PTRH2, STAP1, NT5C3AP1, FAN1, MALSU1, DYNC2I1, PAX8, UBE2D1, MRPS18B, NIPA2, LINC02055, IFT74, NDUFA3, CAPN10-DT, SNRPC, USP42, RPL37P7, COX7C,
VSIR, BCL6, NUP62, ENSG00000255339, RPAP3, NUBP1, ZEB1-AS1, LOC100419928, KCNK4-CATSPERZ, MIA2, IGF2R, NUDT13, GFRA2, ZFP3-DT, DNA2, SYNE1, ISL2, RUBCN, RPS2P52, POLR2J, WRNIP1, CA5BP1, KRTAP22-1, EIF1AY, RNU6ATAC33P,
DENND4B, SLC5A1, GGNBP2, PYCARD-AS1, ENSG00000251215, CDC25A, FLYWCH1, SLC6A19, ENSG00000260537, SYT9, HMGN2, OSBP, AC005562.1, IZUMO4, GPAA1, ENSG00000232412, DNMT3B, LINC01551, PCIF1, DCTN3, ACTMAP, GPATCH3, MYRF, ZNF468, ENSG00000241661,
MARCHF6, PI4K2A, ENSG00000277782, RN7SL105P, FASTKD2, ANKRD36C, BRD3, PMS2CL, FSIP2, CD34, ENSG00000279602, ENSG00000231588, ZNF598, CSRNP1, TCAIM, ENTPD8, ENSG00000242970, COL26A1, CNIH4, LINC03008, SOX9, TFE3, TERF1, ENSG00000232187, ENSG00000224337,
SMIM30, ENSG00000278531, AC026691.1, ELOB, MCPH1, PIERCE2, PSME4, USP37, SDCBP, IL21R, AC004771.3, MGAT4C, SLC12A9-AS1, PCK2, RRN3, PDGFD, MARCKSL1, PKD2, WDR54, P4HA2, ARL17B, KRT18P27, POFUT2, ENSG00000281420, TMEM216,
SEMA5B, ZNF271P, MICALL1, RN7SL870P, ENSG00000259923, FRYL, ANKRD44, FO704657.1, DMRTC2, EMD, EIF2D, SPATS1, ENSG00000274647, RCAN2, CSTF2, CCDC86, ZNF69, VAV2, HES4, NSD3, ENSG00000276670, DTYMK, PLBD2, GRIN3A, ENSG00000261437,
SLC10A3, SPN, H1-5, FOXO1, WDR70, CNRIP1, AC008060.4, TLX1NB, PPP2R2A, TMEM170B, PMEPA1, RARG, TSR3, LINC01679, RPS16, AC233992.3, SUSD5, TMEM71, TAF9, RPS15P4, LOC100420658, ZNF747, GIT1, CCDC144CP, MIR1538,
MSL3, NDUFC1, ZNF581, ATRX, ZBED5, SSBP2, PLA2G3, KLHL28, ENSG00000250622, AL109954.1, DARS1, MITD1, SCAT1, THOC1, CARTPT, FHOD3, LINC02204, ZBED1, HSD17B12, SCIN, FMN2, LOC107984399, ACBD5, ENSG00000254678, H4C1,
TATDN1, ENSG00000245904, ENSG00000196605, ADAM23, ENSG00000271741, AC011005.4, ENSG00000213579, SCART1, FAM220A, TTC23, AC112219.2, B3GALNT2, TOMM70, ENSG00000213790, C1GALT1C1L, MIF4GD, KAT6A, SZRD1, MCF2, KLLN, DUX4L47, EMBP1, TDH, AC006449.6, NDE1,
MED6, ANKRD31, ZNF780B, FAR2P2, ENSG00000130703, SELENON, AVEN, ENSG00000233058, VWA1, MYT1L, GATB, ANP32B, ENSG00000216676, ENSG00000279049, SLFN11, ENSG00000231795, GFRA3, B3GALT9, ENSG00000216347, FKBP15, MEF2C, LDHB, TRIM36, SEC31A, LSM7,
TUBB2B, MIER1, WDR24, SNORD115-16, CORO7, AC247036.1, ENSG00000276105, LUZP2, AC090948.2, RPS2P36, PSMD1, BTN3A2, ENSG00000266302, C15orf62, PPP2R1B, ENSG00000269274, ENSG00000227709, EXOC1, SLC1A6, CKB, BRCA1, CC2D1B, MIR4505, REN, BCL2L2-PABPN1,
STRN3, DTNA, DONSON, CLEC14A, AGGF1P4, NR2F2, ENSG00000272645, RBAK, ITGB1-DT, ENSG00000268729, NMU, BCAM, MRPL50, ADGRL1-AS1, ERI2, CIB4, AC002480.4, FGFR3P6, ENSG00000259054, LDB1, ETNK1-DT, MIR9-1, USHBP1, SIGLEC12, ENSG00000256044,
MEIG1, CDKN1B, MRPS7, NDUFB4, ENSG00000151327, TMEM233, CNOT6L, SLC25A11, SNORD50B, ENSG00000213120, ENSG00000235159, LOC101928087, HJV, ENSG00000271576, PAXIP1, SAP30L-AS1, AP002360.2, CORO2A, DIP2C-AS2, ENSG00000263082, OSER1-DT, PAQR6, ZIC1, NFKB2, CRTC3,
TEX2, BTBD7, TRAPPC2B, RABGEF1, GRIA2, HSPA13, DBF4, MAOA, PYCR2, KLHL6, PGBD4, LARGE1-AS1, EXOSC5, MATCAP1, HMX2, EED, CATSPER2P1, AL020997.2, ENSG00000254363, ENSG00000214269, RBM42, ENSG00000268193, LBH, GLYR1, AKAP5,
ENSG00000272980, TNRC6C-AS1, USP16, OTUB1, TOP2B, GIGYF2, DHCR7, SETD5, AC006449.2, SLC44A3, ENSG00000204529, CCDC150, TG, ENSG00000256966, ENSG00000272734, ZNF101, ENSG00000278797, ENSG00000226644, PHTF1, ENSG00000253415, ENSG00000277878, LRCH4, MNMIP1, RAB43, OXTR,
PHACTR4, FBN2, HYCC2, MSLN, MIR6738, SCO2, MFHAS1, HERC4, TMPO, ADGRF5, MIR301B, G2E3, AC108865.1, GDF1, CT75, SPTAN1, DUX4L17, ERI3, TIMP3, ENSG00000216723, PTPN5, VKORC1L1, SSU72-AS1, KPNA3, AC004895.1,
ENSG00000197182, EEFSEC, TESPA1, CTAGE10P, CCDC22, CASP9, POTEA, NIPSNAP2, TNKS2-DT, PPP2R5A, NCKIPSD, CYYR1, AL513304.1, SUPT6H, ATE1, AL020994.3, BRD9P1, NRL, ENSG00000230955, AFF1, SMARCB1, AC110769.2, ENSG00000226864, ZNF254, NEK8
